# L-ascorbic acid transmembrane transport (GO:0015882)

Organism: Mus musculus
Source: miEAA, GO Annotations indirect mature

microRNAs (21):
mmu-let-7b-5p mmu-miR-129-1-3p mmu-miR-129-2-3p mmu-miR-129-5p mmu-miR-141-3p mmu-miR-181a-5p mmu-miR-1896 mmu-miR-200a-3p mmu-miR-26a-5p mmu-miR-290a-5p mmu-miR-292a-5p mmu-miR-3064-5p mmu-miR-3085-3p mmu-miR-3087-3p mmu-miR-3110-5p mmu-miR-340-5p mmu-miR-3470b mmu-miR-3473d mmu-miR-5125 mmu-miR-674-5p mmu-miR-876-5p
